Gene list: regulation of mitotic spindle assembly (GO:1901673)
Species: Drosophila melanogaster
Database: FlyEnrichr library GO Biological Process GeneRIF Predicted zscore
Set type: genes predicted for the term from their co-expression with genes already linked to it

Genes (16):
Chro, CoRest, Klp67A, Nup358, Cap-D2, Spc105R, rig, Mgtor, Sym, mu2, nito, BubR1, polybromo, Nup154, Ino80, Cenp-C
